renal necrosis
Mus musculus (genes given as human orthologs), Harmonizome dataset MPO Gene-Phenotype Associations

morphological changes resulting from pathological death of renal tissue; usually due to irreversible damage (Mammalian Phenotype Ontology, MP_0003946)

Link: http://www.informatics.jax.org/searches/Phat.cgi?id=MP:0003946
Set type: phenotype
Association: gene-phenotype associations from phenotyping studies of knockout mice
Measurement: association by various assays depending on phenotype

Genes (22):
- NOS3 (nitric oxide synthase 3)
- HMOX1 (heme oxygenase 1)
- SPTB (spectrin beta, erythrocytic)
- TREX1 (three prime repair exonuclease 1)
- SPTA1 (spectrin alpha, erythrocytic 1)
- PKHD1 (PKHD1 ciliary IPT domain containing fibrocystin/polyductin)
- GSTZ1 (glutathione S-transferase zeta 1)
- SALL1 (spalt like transcription factor 1)
- HELLS (helicase, lymphoid specific)
- UMOD (uromodulin)
- TLR4 (toll like receptor 4)
- PTGIS (prostaglandin I2 synthase)
- DNASE1 (deoxyribonuclease 1)
- CRIM1 (cysteine rich transmembrane BMP regulator 1)
- ITGB3 (integrin subunit beta 3)
- SLC7A9 (solute carrier family 7 member 9)
- TGFB1 (transforming growth factor beta 1)
- SMAD3 (SMAD family member 3)
- SPP1 (secreted phosphoprotein 1)
- RRM2B (ribonucleotide reductase regulatory TP53 inducible subunit M2B)
- APRT (adenine phosphoribosyltransferase)
- BCR (BCR activator of RhoGEF and GTPase)
